Transcription factor: MYOD1 (myogenic differentiation 1)
Species: Homo sapiens
Database: ChEA3 tissue library, skin
Content: genes co-expressed with the factor in samples of this tissue

Co-expressed genes (300):
RP11-1396O13.13, HIRAP1, RP11-707E21.1, CYP4A44P, IGLVV-58, LL22NC03-123E1.5, OR2AM1P, LARP7P1, OR8K1, CFTRP1, RP11-564C4.4, CTD-2336O2.2, MROH4P, OR1D5, FAM166AP5, AC006022.4, IL9RP2, XXBAC-BPG34I8.3, CTD-2269E23.4, OR11K2P, TMEFF2, GS1-383H3.6, AC011998.4, CTD-2593A12.2, RP11-362M19.1,
KRT19P6, RPL39P, F2R, UGT2A3P7, RP4-801G22.2, SIGLEC15, AP003385.2, RP11-220H4.2, VN1R28P, NR2F1, CPNE7, HPCAL1, MTND3P4, SUSD2, TRBV6-4, RP11-294C11.3, HMGA1, PTGER4P3, OR2J4P, RP3-477M7.6, KLRC2, RP1-32I10.11, RP11-1112G13.3, AC068831.11, PHKG1P1,
CCKAR, BPIFB5P, FOXC2, RP11-330C7.4, RP11-10A14.8, OR5D13, DEFB118, MRPL42P4, CCDC140, FAM20C, UBTFL10, ADRA1B, STMN3, MRPL42P3, HTR1B, HMGN1P11, ATOH8, FOXL1, NRGN, KLRC3, APCS, IFNA17, RTL3, AC090283.3, PKN3,
OR10J3, MGAT5B, IRX3, SCN1B, TNS2, RP11-428O23.1, MRPS21P2, OR1X5P, CCDC188, GGT5, AC091069.1, RARA, PHC2, MXD4, AC090958.5, PRR23B, IFNA6, TYMS, ROBO3, RP11-295K3.1, SPINK2, ITGA10, SAGE2P, DCAF12L1, APBA2,
PAX3, KCNN4, G6PD, NSMF, PEG10, PKN1, RP11-815J4.5, TAS2R16, SLC14A1, GOLGA8UP, SUSD3, TACC3, SNED1, SMAD3, BIN1, LOXL2, CHST15, LL0XNC01-240C2.1, HCN2, GPSM1, ARHGAP33, RP11-467D10.2, RP11-648M2.1, IRX5, FHOD1,
ZNF736P11Y, FMO8P, KIFC1, GCNT1, REC8, ACTG1, KBTBD13, TNFRSF6B, KIF2B, RP11-424C20.2, GTSE1, FKBP5, TROAP, DNAJC6, OR11H13P, TLE1P1, TCP11, BEX1, MED24, SF3A2, CYP4F32P, MICALL2, LTBP3, PTOV1, CDC25B,
SMARCB1, AC010642.2, H2AX, TRIM62, ISYNA1, RAC2, HOXB2, RASA3, WDR6, TOX2, RP11-293B20.2, SIPA1, TELO2, SRRT, INF2, TBC1D3P1, BTBD2, CMTM8, KLRC4, TRAM2, DYNC2I2, PXDN, SLC9A3P2, PNPLA2, BCAR1,
TBC1D8, ADAMTS7P1, PLXNA4, HNRNPUL1, ASF1B, SPATA8, MAZ, GNAI2, PLK1, RPA1, CDC42EP1, GDI1, CSNK1E, ZMIZ2, ARHGDIA, NXF4, FOXP4, PTGER1, HMGB3P3, TUBB3, KLHL17, BCL3, MED25, DPY19L2P5, MLPH,
PHF19, POLD1, NEK6, CYGB, REPIN1, PDE6G, CPSF1, UBE2S, CTB-50L17.10, CFL1, RP11-407P15.2, KLF18, PLEKHG4, MTA1, DHFR, KHDRBS1, RP11-277P12.6, MCM5, SSBP4, ZC3H7B, ANP32B, STK25P1, PPP2R5D, FZR1, EFHD2,
DUXAP4, CTD-2228K2.1, PRKACA, LRRC45, BASP1P1, INPPL1, SLC35E1P1, SELENON, CCDC179, SERPINE1, ZSCAN1, FERMT3, MTND3P2, RP11-178C3.8, IQGAP3, TMEM240, RBM38, ST8SIA2, PLCG1, SYDE1, ARHGEF17, CAPN2, TUBA1B, LIG1, CTD-2224J9.4,
ERCC2, CH17-431G21.1, MAPK8IP3, CRIP2, PEAR1, FAAP100, MLLT1, PRC1, NOTUM, DENND2A, OR7E136P, KANK2, UBE2I, H1-10, NCAPH, KHSRP, AC009336.19, RAVER1, CDH24, CDKN2C, NECTIN2, MICD, CSNK1D, PCBP2, OR4N3P,
CICP22, SHKBP1, GIPC3, RPS2, NCAPG2, RP11-370B6.1, AC093698.4, RAC3, HDAC6, ATXN2L, CPSF7, AC213203.1, GPR88, CAPNS1, GSK3A, BAG6, CIZ1, DAGLA, DLG4, PTMS, MYH9, TGFB1, DAZAP1, CEP131, SREBF1
